# PMC3091413__F4

Organism: Homo sapiens
Source: Harmonizome dataset PFOCR Pathway Figure Associations 2024
Set type: pathway
Association: protein-pathway associations extracted from figures in published literature
Measurement: association by literature curation

Results of pathway prediction and network modeling showing interactions between genes containing SNPs associated with risk for breast cancer and genes involved in the Notch signaling and other biological pathways based on the Caucasian population (Pathway Figure Optical Character Recognition, )

Genes (70):
- PTK2 (protein tyrosine kinase 2)
- RPA1 (replication protein A1)
- CASP4 (caspase 4)
- MLH1 (mutL homolog 1)
- MAPK8 (mitogen-activated protein kinase 8)
- ATR (ATR checkpoint kinase)
- IKBKE (inhibitor of nuclear factor kappa B kinase subunit epsilon)
- CDC25A (cell division cycle 25A)
- CHEK2 (checkpoint kinase 2)
- E2F1 (E2F transcription factor 1)
- XRCC6 (X-ray repair cross complementing 6)
- MSH6 (mutS homolog 6)
- RFC1 (replication factor C subunit 1)
- GSK3B (glycogen synthase kinase 3 beta)
- BARD1 (BRCA1 associated RING domain 1)
- VIM (vimentin)
- IGF1 (insulin like growth factor 1)
- NOTCH3 (notch receptor 3)
- XRCC4 (X-ray repair cross complementing 4)
- DLL1 (delta like canonical Notch ligand 1)
- FBXW7 (F-box and WD repeat domain containing 7)
- SMARCA4 (SWI/SNF related BAF chromatin remodeling complex subunit ATPase 4)
- MAML1 (mastermind like transcriptional coactivator 1)
- RBL2 (RB transcriptional corepressor like 2)
- CHD3 (chromodomain helicase DNA binding protein 3)
- EHMT2 (euchromatic histone lysine methyltransferase 2)
- DLG4 (discs large MAGUK scaffold protein 4)
- ESR1 (estrogen receptor 1)
- RBL1 (RB transcriptional corepressor like 1)
- NOTCH2 (notch receptor 2)
- CD44 (CD44 molecule (IN blood group))
- MSH2 (mutS homolog 2)
- TRAF2 (TNF receptor associated factor 2)
- CDK2 (cyclin dependent kinase 2)
- ABL1 (ABL proto-oncogene 1, non-receptor tyrosine kinase)
- XIAP (X-linked inhibitor of apoptosis)
- CHUK (component of inhibitor of nuclear factor kappa B kinase complex)
- MDM2 (MDM2 proto-oncogene)
- MRE11 (MRE11 double strand break repair nuclease)
- NUMB (NUMB endocytic adaptor protein)
- BLM (BLM RecQ like helicase)
- RB1 (RB transcriptional corepressor 1)
- RAF1 (Raf-1 proto-oncogene, serine/threonine kinase)
- HEY2 (hes related family bHLH transcription factor with YRPW motif 2)
- HDAC1 (histone deacetylase 1)
- CASP3 (caspase 3)
- CSTF1 (cleavage stimulation factor subunit 1)
- AR (androgen receptor)
- PRKDC (protein kinase, DNA-activated, catalytic subunit)
- ATM (ATM serine/threonine kinase)
- ERCC6 (ERCC excision repair 6, chromatin remodeling factor)
- SKP2 (S-phase kinase associated protein 2)
- MAST2 (microtubule associated serine/threonine kinase 2)
- UBE2I (ubiquitin conjugating enzyme E2 I)
- CDKN1B (cyclin dependent kinase inhibitor 1B)
- NOTCH1 (notch receptor 1)
- E4F1 (E4F transcription factor 1)
- XRCC2 (X-ray repair cross complementing 2)
- DNMT3A (DNA methyltransferase 3 alpha)
- JAG1 (jagged canonical Notch ligand 1)
- WRN (WRN RecQ like helicase)
- MCM8 (minichromosome maintenance 8 homologous recombination repair factor)
- PTEN (phosphatase and tensin homolog)
- MYC (MYC proto-oncogene, bHLH transcription factor)
- SOD2 (superoxide dismutase 2)
- PCNA (proliferating cell nuclear antigen)
- CCNA2 (cyclin A2)
- ERCC5 (ERCC excision repair 5, endonuclease)
- GRIK1 (glutamate ionotropic receptor kainate type subunit 1)
- XPA (XPA, DNA damage recognition and repair factor)

Study: PMC3091413
Link: https://pfocr.wikipathways.org/figures/PMC3091413__F4.html
